PCC0105003
Homo sapiens, DGIdb

Targets (4):
- MARK4 (microtubule affinity regulating kinase 4): inhibitor; GuideToPharmacology
- MARK1 (microtubule affinity regulating kinase 1): inhibitor; GuideToPharmacology
- MARK3 (microtubule affinity regulating kinase 3): inhibitor; GuideToPharmacology
- MARK2 (microtubule affinity regulating kinase 2): inhibitor; GuideToPharmacology
